Organism: Homo sapiens
Source: MSigDB 2026.2.Hs, Human Phenotype Ontology

Members (18):
- NAA10 (N-alpha-acetyltransferase 10, NatA catalytic subunit)
- TRDN (triadin)
- JUP (junction plakoglobin)
- TNF (tumor necrosis factor)
- RPL3L (ribosomal protein L3 like)
- ATRX (ATRX chromatin remodeler)
- SCNN1G (sodium channel epithelial 1 subunit gamma)
- DNM1L (dynamin 1L)
- MYL2 (myosin light chain 2)
- PSMB9 (proteasome 20S subunit beta 9)
- LMOD2 (leiomodin 2)
- SCNN1A (sodium channel epithelial 1 subunit alpha)
- SDHA (succinate dehydrogenase complex flavoprotein subunit A)
- SCNN1B (sodium channel epithelial 1 subunit beta)
- DSP (desmoplakin)
- SPOUT1 (SPOUT domain containing methyltransferase 1)
- ABCC6 (ATP binding cassette subfamily C member 6)
- RFC4 (replication factor C subunit 4)

Gene list: HP_SHOCK
Shock. The state in which profound and widespread reduction of effective tissue perfusion leads first to reversible, and then if prolonged, to irreversible cellular injury. []
Exact source: HP:0031273
